ammonium homeostasis
Canis lupus familiaris, Gene Ontology annotations

Any biological process involved in the maintenance of an internal steady state of ammonium.

Identifier: GO:0097272
Synonyms: ammonia homeostasis
Parent terms: is a inorganic ion homeostasis
Child terms with annotated genes: intracellular ammonium homeostasis (1)
Aspect: biological process
Evidence codes: IBA biological aspect of ancestor; IEA electronic annotation

Genes annotated directly (5):
- OTC (ornithine transcarbamylase): involved in, IEA
- RHAG (Rh associated glycoprotein): involved in, IBA; IEA
- RHBG (Rh family B glycoprotein): involved in, IBA; IEA
- RHCE (Rh blood group CcEe antigens): involved in, IEA
- RHCG (Rh family C glycoprotein): involved in, IBA; IEA

Further genes annotated to more specific terms (1):
GLUL
